Organism: Homo sapiens
Source: GenCC gene-disease validity submissions

Genes (4):
- FBLN5 (fibulin 5): supportive (autosomal recessive, Orphanet) PMID:22829427
- EFEMP2 (EGF-like fibulin extracellular matrix protein 2): supportive (autosomal recessive, Orphanet) PMID:16685658 PMID:19664000
- LTBP1 (latent transforming growth factor beta binding protein 1): supportive (autosomal recessive, Orphanet) PMID:33991472
- EFEMP1 (EGF-like fibulin extracellular matrix protein 1): strong (autosomal recessive, PanelApp Australia) PMID:31792352 PMID:32006683

Disease: autosomal recessive cutis laxa type 1
Identifier: MONDO:0019572
